spindle midzone (GO:0051233)
Danio rerio, FishEnrichr library GO Cellular Component 2018

Set type: genes annotated to a Gene Ontology cellular component

Genes (14):
- mapre1b (microtubule-associated protein, RP/EB family, member 1b)
- mapre2 (microtubule-associated protein, RP/EB family, member 2)
- mapre3b (microtubule-associated protein, RP/EB family, member 3b)
- aurkb (aurora kinase B)
- mapre3a (microtubule-associated protein, RP/EB family, member 3a)
- si:ch1073-266p11
- mapre1a (microtubule-associated protein, RP/EB family, member 1a)
- ccdc69 (coiled-coil domain containing 69)
- cdca9 (cell division cycle associated 9)
- kif18a (kinesin family member 18A)
- cdca8 (cell division cycle associated 8)
- aurka (aurora kinase A)
- unc119b (unc-119 lipid binding chaperone B)
- unc119a1 (unc-119 lipid binding chaperone a1)
